Disease: Darier disease
Species: Homo sapiens
Database: Orphanet rare diseases and associated genes
Description: A rare, genetic keratinization disorder which is classically characterized by keratotic papules, acral pits, and acral wart-like lesions that can be associated with a trigger, and may occur anywhere on the body (including mucosal surfaces). Extracutaneous manifestations may include, nail anomalies, blepharitis, dry eye, neuropsychiatric illness and, recurrent parotid gland obstruction and xerostomia.
Identifier: ORPHA:218
Parent terms: is a Other genetic epidermal disease; is a Other epidermal disorder

Associated genes (1):
- ATP2A2 (ATPase sarcoplasmic/endoplasmic reticulum Ca2+ transporting 2): disease-causing germline mutation(s), PMID:22909361 PMID:23356892 PMID:23621824
